Organism: Bos taurus
Source: Gene Ontology annotations
Aspect: molecular function
Evidence codes: IBA biological aspect of ancestor; IEA electronic annotation; ISS sequence or structural similarity

Genes annotated directly (3):
- A0AAF6DM04: enables, IEA
- HSF1 (heat shock transcription factor 1): enables, ISS
- ZPR1 (ZPR1 zinc finger): enables, IBA

GO term: translation elongation factor binding
Binding to a translation elongation factor, any polypeptide factor involved in the peptide elongation in ribosome-mediated translation.
Identifier: GO:0061770
Parent terms: is a protein binding
